Phenotype: normal mitotic spindle pole body localization
Species: Schizosaccharomyces pombe
Database: PomBase single-locus phenotype annotations
Description: A cellular process phenotype observed in the vegetative growth phase of the life cycle in which spindle pole body localization is normal (i.e. indistinguishable from wild type). Spindle pole body localization is the process in which a whole spindle pole body is transported to, or maintained in, a specific location.
Identifier: FYPO:0000535
Synonyms: normal mitotic SPB localization; normal mitotic spindle pole body localisation; normal spindle pole body localization during vegetative growth
Parent terms: is a normal cellular process during vegetative growth

Genes whose perturbation gives this phenotype (1):
- plo1 (Polo kinase Plo1): plo1-K69R (amino_acid_mutation, Not assayed or wild type, microscopy) PMID:11250892
